# Abnormal Head Fold Morphology MP:0011257

Organism: Mus musculus
Source: Enrichr library MGI Mammalian Phenotype Level 4 2024
Set type: genes associated with a phenotype
Resource: http://www.informatics.jax.org/

Genes (11):
Qki, Crb2, Supt20, Lefty2, Prkci, Ctdnep1, Cnbp, Gng5, Tet1, Ptk2, Fgfr1
